Curated Gene Ontology annotations of one organism
Evidence codes: ISS sequence or structural similarity

cytoplasm (cellular component, GO:0005737)
- P52571 (Probable 1-Cys peroxiredoxin): located in, ISS

nucleus (cellular component, GO:0005634)
- P52571: located in, ISS

thioredoxin-dependent peroxiredoxin activity (molecular function, GO:0140824)
- P52571: enables, ISS

Organism: Bromus secalinus
